Organism: Mus musculus (genes given as human orthologs)
Source: Harmonizome dataset MPO Gene-Phenotype Associations
Set type: phenotype
Association: gene-phenotype associations from phenotyping studies of knockout mice
Measurement: association by various assays depending on phenotype

Genes (1181):
SATB1, KHDRBS1, NHLRC1, LUZP1, EBF1, OPHN1, APC, GCM2, TRIO, OMP, CACNA1A, ARCN1, PEX5, LHX5, KIF20B, TWIST1, CHTOP, IFT140, CELSR2, PHOX2A, CDKN1C, CERS2, PRDM16, MT3, NTRK2,
SOX1, HSD17B7, SMARCAL1, AMBRA1, PRKN, CENPA, HDAC4, BMPER, FGFR1, ARHGAP33, JMJD6, IGF2R, PDGFRA, ASIC3, UBR5, IREB2, CCDC88A, OTC, HESX1, ADAM10, CYP26A1, TOP2B, AP3B1, PKD1, CNBP,
SS18L1, MAPT, NR2E1, BAD, AXIN1, IDS, ARSG, MGAT1, CASP6, BMP7, IDUA, HPCA, LRPAP1, CAMK4, RGMA, ERF, AMT, GPR161, INPP5E, COL18A1, SKI, KIT, CDKN2C, PFKL, PHACTR4,
DEDD, KLHL1, GNAS, SLC40A1, TG, MAP3K12, CITED2, SPEF2, DRD2, GMFB, ALX1, PAX2, SCN1A, DMD, SELENBP1, NPC1, FGF17, B4GALT2, CD247, CNGA3, ATXN2, EFNA2, SLC9A1, SLC17A5, PRKAB1,
ARNT, PCSK6, STMN1, LPAR1, BTAF1, RYBP, NR1D1, CASP3, BBS2, NTF3, LGI1, SLC6A3, HSD17B2, HLA-DOA, GRID2, XRCC6, SUMF1, CSF1, ATG4B, MSX1, MANBA, STAMBP, SLC12A6, F3, USP14,
MSX2, ADD1, INSM1, SIX6, GPR37, PKHD1, CHRNB2, FOXH1, APOB, NUMB, CKB, POU4F1, SIL1, NPHP3, LAMA5, THRA, NDST1, B4GALT1, GRHL2, XRCC4, WNK1, CIT, TCF7L2, JUN, PATZ1,
SC5D, LMNB2, KIF19, ATXN1L, KCNQ3, DRAXIN, EPHA4, MAP2, RAD9B, WWOX, POU3F3, UNC5C, RPGRIP1L, OR10A4, SLX4, TTBK2, TNR, HIPK2, TPP1, SMAD1, MIB1, CHRNA6, CTNND1, PHGDH, HFE,
WDR47, ADGRG1, CSNK2A1, TRPM6, LRP2, INTU, OPN4, TOM1L2, SMARCC1, KALRN, TSKU, ARHGAP35, DGKB, RELN, GLB1, MTHFR, CXCL12, PEX7, TTL, SOS1, NFIX, FGF10, MIB2, MARCHF7, GSX1,
DGCR8, TNIK, CLOCK, ZBTB18, SLC4A10, GIT2, RTP1, LMX1B, LEP, EMX2, EIF4E2, TRPC3, SHANK3, FIGN, UBE3A, FOXJ1, POU1F1, TLR3, NME5, ATP7B, KRT1, NPM1, BBS1, LRP8, ATP11A,
BAG6, C2CD3, PTPN6, EP300, SOX2, HOXB1, CRYBB2, MTOR, FUS, AVP, OTULIN, LATS1, ARHGAP5, DKK1, NHERF1, COL2A1, SOD2, MSI1, ACP2, BMP4, CP, CNGA2, PLXNA3, CGA, POMK,
IFT88, AFF1, OTP, GRIP1, EGR1, UCHL1, TP53BP2, CAV1, PEX11B, DLX2, DVL2, HHAT, COL4A1, CEND1, COMMD3-BMI1, CDKN1B, DLGAP3, FARP2, ANK3, TRIB2, MECP2, TP73, JAM3, NRP1, LIF,
LBR, ARL6, AP4E1, CLCF1, TAL2, PHYH, ATM, RAB23, FBLN1, PIK3CA, MDK, RPL27A, ST8SIA2, MTF2, GBE1, CHRNA7, ATP2B2, NOS2, BCOR, SPINT2, ATMIN, HYOU1, SPAG6, PFDN1, B9D1,
POU4F2, AHI1, ZBTB20, ISLR2, COQ7, QKI, PTBP2, TCF7L1, HAND1, SLC31A1, EIF4H, EIF2B5, FKBP8, TPBG, KDM6B, TMEM107, DLC1, ARL4D, FBXO45, ROR1, ROBO3, DNAH5, NCOR2, NF1, OR8A1,
EFNB1, S1PR1, ADGRA2, AXIN2, FYN, NEUROG2, CCM2, VCL, TINF2, TMEM67, WNT1, GLRB, PAPPA2, BASP1, DLG5, GABBR2, KIDINS220, CNTNAP1, IRS2, PLXNB2, EEF1A2, GCLM, CD40LG, DNAAF2, ACVRL1,
ASS1, HSF1, FOXB1, DYNC2LI1, PARD3, APOE, APAF1, CYFIP2, MARK2, LRRTM4, YBX1, LHX8, MCPH1, ASCL1, SHH, CXCR4, CLIP2, MAPK8IP3, NR6A1, LHX4, PROKR2, ZBTB14, SHISA2, ELOA, FOXI1,
DLX6, CDK5R1, LHX3, ISL1, EPM2A, GRIN2C, APH1A, BBS4, TERT, STIL, PEX13, TBC1D32, LRRK2, RBL1, CTNNA2, DEAF1, CHL1, SERPINE2, FREM1, COL4A2, SLC25A19, KL, CUX2, NBEA, TRAF6,
LATS2, FOXP4, HSD11B1, GBA1, PLCB4, MRTFB, PHOX2B, PLCB1, CCND2, ARSA, CHRD, XRCC2, MCM2, CSTB, KIF2A, VCP, TOR1A, CRTAC1, DLL3, RPL38, PI4K2A, IGF2BP1, HDAC2, MYCBP2, ATAT1,
KIF14, ROBO2, GABRA5, WNT4, FZD9, NFIA, STXBP3, PRDM8, PVALB, IFT172, CC2D1A, ENTPD1, EGFR, ALX3, GRIN2B, MET, CADM1, HSPA4, TTC21B, NUAK2, ATRN, CALR, SREBF2, PPARD, DNMT3L,
CNOT9, PAX8, PIGA, ITGB8, SPTA1, CHRM1, PAX5, CDK5, AMOT, NAPA, ESR2, GRHL3, SCN2A, SOCS7, MAN2B1, FOXQ1, ZNF423, RALA, CCDC57, SPP1, FGF2, ANK2, TWSG1, ATXN7, BRD2,
AGT, CSK, GUCY2D, GABRB3, LEF1, KIF3B, SMURF2, SPTB, SLC6A4, CNR1, PITPNA, TUBB3, SERP1, SHROOM3, POU3F2, GRIA2, ERBB3, TCTN2, NDN, SCG5, LILRB3, PAK1IP1, CASP2, ZIC2, COQ9,
AKAP12, CECR2, GTF2I, SOWAHB, ATG5, GAP43, FURIN, ANK1, TFAP2E, TRPC2, YY1, TFAP2D, SYN1, DLX5, AKAP13, FA2H, LRP6, NKX2-1, ITGAV, SRGAP3, PAX3, ENG, KIF3A, BID, ABI1,
KLC1, TBX19, PITX3, AGA, ZEB1, SMARCA1, CEP41, CCL22, MBD1, ELP1, SMAD2, THRB, COMMD1, HDC, LMNB1, CLCN7, GAL3ST1, SLC17A6, PYGO2, CYCS, PHF2, DISC1, BAX, TLE5, UBE4B,
ADH7, TSHR, AK7, PRL, GNPAT, CHD7, FEZF1, DNER, DNAAF4, TMEM176B, SOX10, FGFR2, OPA1, NOG, SYNPO, VIM, BCKDK, ADIPOR2, ANP32B, SPTBN2, RDH10, TGIF1, MTTP, CNTN1, SCUBE1,
VAX1, NME7, CTNNB1, SEMA6A, SULF2, MTHFD1L, ARID1A, ZIC3, SGCE, NDEL1, CDK4, PEG3, MAFB, CDKN1A, NPC2, NPY1R, DCX, SLC1A2, MEN1, MKKS, ATXN1, SALL2, FOXD1, OLIG3, ASPM,
DPCD, OR51E2, DCC, NUP50, GPR6, TPH2, LGALS1, SP4, SMAD5, NDP, TFAP2A, SMG1, PEX2, LRRTM1, HIF1A, DBX1, MYCN, LIG4, EDNRB, DCTN5, TDG, FZR1, DISP1, CTNNBIP1, IFT57,
VANGL2, MBOAT7, NEU1, KCNJ6, ZNF365, KAT2A, GLI2, E2F5, ENPP2, OXTR, GNB1, ITGA5, ID4, PFDN5, EFHC1, DDIT3, FUZ, PRMT3, OTX2, TPX2, SLC29A4, GAD1, PDPK1, SCYL1, TDO2,
RORA, GAS1, PSEN1, TULP3, VAV2, PROK2, TCOF1, KHDRBS2, TKT, CLSTN3, PFN2, UCHL5, APC2, STRBP, CANX, CTSF, ARAP3, MARCKS, ARX, ATOX1, GDI1, SUFU, PPP1R9B, ALS2, CBLN1,
CYP11B2, ALKBH1, DMRT3, CEP290, HCN4, FAT1, DAB1, PAH, SLC39A4, TNFRSF21, CERS1, NOS3, BCL2L2, NRCAM, ATOH7, HHEX, NOTCH3, SMPD3, GHR, AP4B1, CACNG2, PTPRS, BCL10, TXN2, PSAP,
CDON, ROBO1, GRN, SALL1, LYST, DUOX2, ZIC4, EPHB1, MLST8, GATA3, RAPGEF1, ATP1B2, SEMA3B, CACNB3, PDE6A, MDM4, KMT2B, PTF1A, DPYSL4, PPT1, YWHAE, PAX6, IL6, MAP3K4, LHX1,
DCR, LYNX1, LIAS, ZIC5, GJC2, NFIB, GLI3, STUB1, MBD5, SCN8A, NGFR, PRX, SPARCL1, PLP1, AARS1, CACNA2D2, CFL1, ARNT2, CLCN3, CCDC40, SOX3, STK36, MCOLN1, POMGNT1, SKOR2,
DOCK3, AGO2, GHRH, PTPRA, CACNG8, MAN2C1, MBD4, KIFAP3, BHLHE22, PPT2, SLC2A8, VLDLR, NR4A2, PTCH1, HES1, SOX11, HDAC8, CDH2, KDM2B, NPY2R, LMO4, CDK5RAP2, SMAD9, FOLR1, UGT8,
SEMA3F, CELSR3, CNTF, HIRA, ATOH1, DFFA, RXRG, CCNF, CCR6, NCOR1, DNAI1, KISS1R, AKT1, NDUFS4, KDM6A, COL10A1, KLF7, NCOA1, SYNGAP1, F2R, MID1, STEEP1, GAL, RFX4, SLITRK5,
ATP7A, ADAMTS4, CLEC1B, ADCY1, AGTR1, REST, WDR19, CLCN2, FES, CSPG4, PDE4B, HOXA2, ATP2C1, PSAT1, EPHB2, SYN2, ENAH, ABL1, TCF12, POR, CREBBP, EHMT1, HMGA2, UCP2, CASP9,
PGAP1, SYTL4, RGN, NTN1, KIF7, PLPPR4, SLC1A3, DHCR7, MAPK8IP2, PCMT1, KIF5C, PLA2G6, HMX3, MYH9, NEK1, SUZ12, SORL1, GPR85, PIP5K1C, SCRIB, PPP3CA, ATR, AK8, VAMP7, HPRT1,
CRIPTO, ZDHHC13, STAM, DLL1, SMPD1, TIAM1, OLIG2, PIGN, HSPA5, FOXG1, IFT122, EDARADD, PTHLH, CNTNAP2, EN2, PRNP, IGF1, PREX2, STK38L, KIRREL3, FKBP1A, CERS6, WASF1, PPARGC1A, TSHZ1,
CABLES1, RAX, HMX1, LDB1, SIX1, CACNA1C, INPP4A, USP18, ZNF24, KCNA1, ITSN1, ULK4, SLC2A1, KCNN2, ITGA6, SEMA6B, KRAS, SPTAN1, APP, NCOA6, SALL4, ZDHHC17, RPL24, NR5A1, CXCR2,
CHRNA4, MYO5A, RAPGEF2, TENM2, CRMP1, CLN5, PDYN, CCR10, RPS7, FLNB, MEGF8, FSHR, EN1, IL17RD, PALLD, UBB, B2M, CC2D2A, NOS1, L1CAM, TEAD2, SYK, TBATA, NINJ1, FBXW8,
NEUROD2, ITPR1, FGF8, AIFM1, PINK1, SIRT1, TPST2, TRH, KIF1B, FABP7, SEMA3A, SSBP3, NIPBL, C1QA, PLAUR, GDF7, CR1L, FGFRL1, CPAP, FOXC1, BCAN, EBF3, MECOM, TNF, MEIS1,
FZD3, EFNB2, RND3, GBX2, NR2F1, CHN2, PDE11A, ERP44, XPNPEP1, PROP1, PCDH10, HSD17B4, DLG4, EPG5, HSF2, RPS6KA5, GTF2IRD1, VEGFA, RB1, OCLN, ID2, HOXA1, ATCAY, CST3, NUP133,
DUSP3, LIMK1, CSHL1, DNM2, PURA, ABL2, BDNF, DDR2, SIX3, HEXB, PTK7, SEMA7A, ROBO4, DCLK1, ITGB1, NCAM2, KAT6B, DAB2IP, SNAP25, KIF27, EPHA7, PAK4, LHX2, TEAD1, CHP1,
TUBB2B, CD81, TCF4, ABCD2, FZD4, LLGL1, WASF2, PAFAH1B1, ABI2, HOXB2, CCKAR, POLB, EBF2, CNTN6, TRAM2, ATP1A3, STON2, GADD45A, DNM1, NDE1, TK2, MBP, NLGN3, PALB2, FREM2,
GSX2, CADPS2, POU3F1, BMP2, EFNA5, ASPA, HERC1, PEPD, MKS1, ARPC3, ABCB1, KLF3, SPTBN4, ODAD2, GHRHR, EIF4EBP2, ARFGEF2, MED1, AKT3, PTEN, GPR37L1, PROS1, ASIC2, EFNA3, ANXA1,
TP53, CPLX2, FBXW7, LIPA, FRS2, FKRP, HECTD1, SLC12A5, DPYSL5, IPMK, AP3M2, HSPG2, NEUROD4, ITPK1, ASTN1, RIMS1, DMRTA2, AGTPBP1, MNS1, TUBA1A, SEMA4C, MAPK7, SDCCAG8, GRIN1, LMTK1,
UBE3B, EGR2, TBR1, TRIM2, SLC25A12, CHN1, MGRN1, IL1RAPL1, NRDC, NRP2, ATF2, NSDHL, TCTN1, MAOA, SIM1, LAMA2, NCAM1, OTX1, LHX6, EDA, KLK8, BRCA1, SPTBN1, TSC1, GALC,
SHANK1, PITX2, LMX1A, HYDIN, VPS13A, TRIM45, FOXP2, CTBP2, RELA, DYNC2H1, IGF1R, PLXNA2, GFAP, ACHE, SFRP1, FMR1, TDP1, HIC1, PLXNA4, IL6ST, NAGLU, ADCY3, SLC30A3, GNG2, DRD1,
LDLR, HTRA2, SH2D3C, BCL2L11, HMX2, RNF111, NODAL, GLDC, CLN3, NEUROD1, OVOL2, CACNB4, MMUT, GM2A, NPAS3, ADAM17, ATP1A2, TUB, ESR1, NR4A3, CNTFR, MYH10, HTT, HAP1, DLG3,
LAMC1, MAGOH, AGTR2, INKA1, NMNAT2, FIG4, FEZF2, BRD7, VAC14, DSCAM, BRAF, EMX1, RERE, CPEB3, PITX1, MAP1B, SMARCA4, PIKFYVE, SP8, BBIP1, RGS2, ZIC1, PDS5A, DYRK1A, MARCKSL1,
PTPN9, KITLG, TRIM71, SETD2, BCL2, HEXA

Set: abnormal brain morphology
any structural anomaly of the brain, one of the two components of the central nervous system and the center of thought and emotion; controls coordination, bodily activities and the interpretation of information from the senses (sight, hearing, smell, etc.) (Mammalian Phenotype Ontology, MP_0002152)
Link: http://www.informatics.jax.org/searches/Phat.cgi?id=MP:0002152
